Organism: Homo sapiens
Source: Enrichr library Rummagene kinases
Set type: gene sets mined from supplementary tables of open-access papers
Resource: https://rummagene.com/

Genes (126):
- AAAS (aladin WD repeat nucleoporin)
- AACS (acetoacetyl-CoA synthetase)
- ACTA1 (actin alpha 1, skeletal muscle)
- ADIPOR2 (adiponectin receptor 2)
- ANTXR2 (ANTXR cell adhesion molecule 2)
- ARHGAP25 (Rho GTPase activating protein 25)
- ARHGAP26 (Rho GTPase activating protein 26)
- ARHGEF6 (Rac/Cdc42 guanine nucleotide exchange factor 6)
- ASAP1 (ArfGAP with SH3 domain, ankyrin repeat and PH domain 1)
- BABAM2 (BRISC and BRCA1 A complex member 2)
- BBS9 (Bardet-Biedl syndrome 9)
- BOC (BOC cell adhesion associated, oncogene regulated)
- CACHD1 (cache domain containing 1)
- CC2D2A (coiled-coil and C2 domain containing 2A)
- CCDC107 (coiled-coil domain containing 107)
- CDH23 (cadherin related 23)
- CDHR3 (cadherin related family member 3)
- CEP104 (centrosomal protein 104)
- CEP78 (centrosomal protein 78)
- CGRRF1 (cell growth regulator with ring finger domain 1)
- CLASP2 (cytoplasmic linker associated protein 2)
- CMPK2 (cytidine/uridine monophosphate kinase 2)
- COG2 (component of oligomeric golgi complex 2)
- CREG1 (cellular repressor of E1A stimulated genes 1)
- CTIF (cap binding complex dependent translation initiation factor)
- CYCS (cytochrome c, somatic)
- DAAM2 (dishevelled associated activator of morphogenesis 2)
- DDX55 (DEAD-box helicase 55)
- DHX9 (DExH-box helicase 9)
- DICER1 (dicer 1, ribonuclease III)
- DNAH14 (dynein axonemal heavy chain 14)
- DROSHA (drosha ribonuclease III)
- ELL2 (elongation factor for RNA polymerase II 2)
- ELMO2 (engulfment and cell motility 2)
- ELMOD2 (ELMO domain containing 2)
- ERCC6L2 (ERCC excision repair 6 like 2)
- FAM20C (FAM20C golgi associated secretory pathway kinase)
- FBXL4 (F-box and leucine rich repeat protein 4)
- FBXW7 (F-box and WD repeat domain containing 7)
- FERMT3 (FERM domain containing kindlin 3)
- FRYL (FRY like transcription coactivator)
- GCNT2 (glucosaminyl (N-acetyl) transferase 2 (I blood group))
- GMIP (GEM interacting protein)
- GMPR (guanosine monophosphate reductase)
- GNPDA1 (glucosamine-6-phosphate deaminase 1)
- GOLGA3 (golgin A3)
- GPATCH8 (G-patch domain containing 8)
- IFT54 (intraflagellar transport 54)
- IKBKB (inhibitor of nuclear factor kappa B kinase subunit beta)
- IKZF1 (IKAROS family zinc finger 1)
- INPP4B (inositol polyphosphate-4-phosphatase type II B)
- INTS6L (integrator complex subunit 6 like)
- IRAG2 (inositol 1,4,5-triphosphate receptor associated 2)
- JARID2 (jumonji and AT-rich interaction domain containing 2)
- LAMA3 (laminin subunit alpha 3)
- LTN1 (listerin E3 ubiquitin protein ligase 1)
- LYPLAL1 (lysophospholipase like 1)
- LYRM9 (LYR motif containing 9)
- MAMDC2 (MAM domain containing 2)
- MAPRE2 (microtubule associated protein RP/EB family member 2)
- MAST4 (microtubule associated serine/threonine kinase family member 4)
- MBD5 (methyl-CpG binding domain protein 5)
- MED15 (mediator complex subunit 15)
- MED24 (mediator complex subunit 24)
- MEGF8 (multiple EGF like domains 8)
- MTA3 (metastasis associated 1 family member 3)
- MTM1 (myotubularin 1)
- NAA16 (N-alpha-acetyltransferase 16, NatA auxiliary subunit)
- NFIB (nuclear factor I B)
- NIPAL3 (NIPA like domain containing 3)
- NLRC5 (NLR family CARD domain containing 5)
- NPEPPS (aminopeptidase puromycin sensitive)
- NVL (nuclear VCP like)
- OBP2A (odorant binding protein 2A)
- OBP2B (odorant binding protein 2B)
- ORC4 (origin recognition complex subunit 4)
- OSBPL10 (oxysterol binding protein like 10)
- PDPR (pyruvate dehydrogenase phosphatase regulatory subunit)
- PHF12 (PHD finger protein 12)
- PHF14 (PHD finger protein 14)
- PITPNM1 (phosphatidylinositol transfer protein membrane associated 1)
- PPP1R12A (protein phosphatase 1 regulatory subunit 12A)
- PREX1 (phosphatidylinositol-3,4,5-trisphosphate dependent Rac exchange factor 1)
- PTBP2 (polypyrimidine tract binding protein 2)
- PTPRE (protein tyrosine phosphatase receptor type E)
- PXK (PX domain containing serine/threonine kinase like)
- RAB3IP (RAB3A interacting protein)
- RASA1 (RAS p21 protein activator 1)
- RBM33 (RNA binding motif protein 33)
- RC3H2 (ring finger and CCCH-type domains 2)
- RERE (arginine-glutamic acid dipeptide repeats)
- RIMKLB (ribosomal modification protein rimK like family member B)
- RMC1 (regulator of MON1-CCZ1)
- RNASEH2B (ribonuclease H2 subunit B)
- RPL5 (ribosomal protein L5)
- RSPH1 (radial spoke head component 1)
- RXRA (retinoid X receptor alpha)
- SDCCAG8 (SHH signaling and ciliogenesis regulator SDCCAG8)
- SELENON (selenoprotein N)
- SERINC5 (serine incorporator 5)
- SFXN1 (sideroflexin 1)
- SH3PXD2B (SH3 and PX domains 2B)
- SLC36A4 (solute carrier family 36 member 4)
- SLC38A12 (solute carrier family 38 member 12)
- SMC5 (structural maintenance of chromosomes 5)
- SNX1 (sorting nexin 1)
- SORL1 (sortilin related receptor 1)
- ST3GAL4 (ST3 beta-galactoside alpha-2,3-sialyltransferase 4)
- SYCP2 (synaptonemal complex protein 2)
- TARBP1 (tRNA guanosine 2 -O-methyltransferase TARBP1)
- TMEM181 (transmembrane protein 181)
- TNIP2 (TNFAIP3 interacting protein 2)
- TPR (translocated promoter region, nuclear basket protein)
- TRAPPC10 (trafficking protein particle complex subunit 10)
- TSR1 (TSR1 ribosome maturation factor)
- TTC3 (tetratricopeptide repeat domain 3)
- TTC32 (tetratricopeptide repeat domain 32)
- TTC38 (tetratricopeptide repeat domain 38)
- UCP2 (uncoupling protein 2)
- VPS8 (VPS8 subunit of CORVET complex)
- WDR5 (WD repeat domain 5)
- YBX3 (Y-box binding protein 3)
- ZBTB40 (zinc finger and BTB domain containing 40)
- ZC3H7A (zinc finger CCCH-type containing 7A)
- ZEB1 (zinc finger E-box binding homeobox 1)
- ZFAT (zinc finger and AT-hook domain containing)

Gene list: PMC3631769-srep01689-s2.xls-S25 Promoters Switch HER2-GrpC ERBB2
Study: PMC3631769
